Set: hsa-miR-3156-3p
Species: Homo sapiens
Database: Harmonizome dataset TargetScan Predicted Conserved microRNA Targets
Link: http://www.targetscan.org/cgi-bin/targetscan/vert_70/targetscan.cgi?mirg=hsa-miR-3156-3p
Set type: microRNA
Association: target gene-microRNA associations predicted using conserved miRNA seed sequences
Measurement: association by computational motif search

Genes (234):
ISL1, GNS, MYF6, SMARCA1, OMD, MEF2C, LOX, CRKL, ERLIN1, UBQLN1, WASF3, MSMO1, DYNLT5, DCAF12, KLHL24, SLC31A1, ELF2, SEPTIN11, FCRL5, LZTFL1, ZNF541, SLA, NDP, MCOLN2, MTMR2,
IKBKB, MIS12, UBQLN4, OTUD5, SMOC1, C8orf88, KIF24, DSCR4, ARID5A, IGF2BP1, MARCHF7, PABPN1, ADCY6, AGPS, BCL2L2-PABPN1, KDM6B, IMP3, SLC4A8, AMOT, SCRN1, MEIS1, ACVR1B, LAMC2, CD83, RFFL,
PRKCA, RHO, SMAP2, ISL2, TTC7A, ADAMTS6, LEF1, ELAVL1, ANKRD44, FAM177A1, CECR2, ETV5, CCR2, PTPRD, SMYD4, PISD, TREM1, ILF3, PCYOX1L, TNPO1, UBXN4, STK4, TUSC3, CDR2L, CHP2,
UHMK1, CPPED1, TC2N, TINF2, INPP5B, ATXN7L3, CIROZ, OSMR, JUN, CREBZF, CIMAP3, IGSF3, INO80D, MIPOL1, NEXMIF, HS2ST1, HERC3, WWC3, PKNOX2, SURF4, SORBS1, PLEKHM3, BET1, KRT71, SEMA3A,
CORO2A, NT5C2, NECAB1, CLMN, PHLDA1, CSF1, NRXN2, ATXN10, STAR, SYT7, ZNF781, OTX1, CREB1, ZNF260, ATP8B1, ZNF559, GOLGA3, MSTO1, PTBP2, ZNF780B, CNBP, PGM5, FOXJ3, ZNF594, B4GALT1,
PDE7A, KMT5A, ZNF814, GIMAP8, TSC22D2, CNNM3, MTUS2, ZNF844, TOR1AIP2, CUL2, PRDM4, TMEM170B, MAPRE2, TFB1M, PLCXD3, KANSL3, NFASC, EXO5, ABTB3, DCAF7, RNF121, ZNF763, SLC16A14, RNF41, TNPO2,
USP27X, PIGK, FREM2, TXLNB, TCF20, PTPN3, DDX27, DIXDC1, TMEM178B, TAOK2, TRIM32, XPR1, ANP32A, SEMA6C, RPS6KA3, MMP15, TLK2, SBNO1, STN1, PAX8, U2SURP, STAG2, RBMXL2, SRSF1, CTIF,
ANTXR2, EIF4G3, PRCD, FRS2, RACGAP1, NEUROG2, ZIC4, IPPK, SCAF1, NXPH3, SUFU, STK35, SRGAP3, PRKCG, ELK1, NGFR, B3GALNT2, BTRC, CC2D1B, DMTF1, PPP1CB, GDNF, MYO5B, NUFIP2, ELL2,
CAPN6, DCAF11, SIK2, FOXK1, PLXNA1, MIR1915HG, IQSEC2, SESTD1, FLT1, DCX, KPNA6, BMPR2, NCEH1, VANGL1, GFRA1, NFIA, ENAH, LPGAT1, BACE1, PADI1, MMP2, CUX1, SF3B3, NAV1, SOX12,
GABRA4, GPR55, ZFP3, TNRC6B, CCDC97, JADE2, PAPPA, MEX3A, ZBTB47
